phosphorylation (GO:0016310)
Saccharomyces cerevisiae, YeastEnrichr library GO Biological Process 2018

Set type: genes annotated to a Gene Ontology biological process

Genes (66):
- GIN4 (protein kinase GIN4)
- KIN2 (serine/threonine protein kinase KIN2)
- RTK1 (putative serine/threonine protein kinase RTK1)
- CAK1 (cyclin-dependent protein kinase-activating kinase CAK1)
- BUD32 (serine/threonine protein kinase BUD32)
- KIN4 (putative serine/threonine protein kinase KIN4)
- SPS1 (putative serine/threonine protein kinase SPS1)
- KDX1 (putative protein kinase KDX1)
- TPP1 (polynucleotide 3'-phosphatase)
- DUN1 (serine/threonine protein kinase DUN1)
- TOS3 (serine/threonine protein kinase TOS3)
- SSN3 (cyclin-dependent serine/threonine protein kinase SSN3)
- CLA4 (serine/threonine protein kinase CLA4)
- CMK1 (calmodulin-dependent protein kinase CMK1)
- RIO1 (protein kinase RIO1)
- ERG8 (phosphomevalonate kinase)
- RCK1 (putative serine/threonine protein kinase RCK1)
- PKH3 (protein kinase PKH3)
- PKP2 (protein kinase PKP2)
- BCK1 (mitogen-activated protein kinase kinase kinase BCK1)
- FMP48 (protein kinase FMP48)
- RIM11 (serine/threonine protein kinase RIM11)
- DBF20 (serine/threonine-protein kinase DBF20)
- PTK2 (protein kinase PTK2)
- KNS1 (serine/threonine protein kinase KNS1)
- CBK1 (serine/threonine protein kinase CBK1)
- YPL150W (non-specific serine/threonine protein kinase)
- SMK1 (mitogen-activated protein kinase SMK1)
- RIM15 (protein kinase RIM15)
- RCK2 (serine/threonine protein kinase RCK2)
- KIN28 (TFIIH complex serine/threonine-protein kinase subunit KIN28)
- PTK1 (putative serine/threonine protein kinase PTK1)
- CDC15 (serine/threonine protein kinase CDC15)
- SGV1 (cyclin-dependent serine/threonine protein kinase SGV1)
- SAK1 (serine/threonine protein kinase SAK1)
- CMK2 (calmodulin-dependent protein kinase CMK2)
- FRK1 (protein kinase FRK1)
- ATG1 (serine/threonine protein kinase ATG1)
- VPS15 (ubiquitin-binding serine/threonine protein kinase VPS15)
- SNF4 (AMP-activated serine/threonine-protein kinase regulatory subunit SNF4)
- KIN3 (serine/threonine protein kinase KIN3)
- SAT4 (serine/threonine protein kinase SAT4)
- HAL5 (protein kinase HAL5)
- ARK1 (serine/threonine protein kinase ARK1)
- KSP1 (putative serine/threonine protein kinase KSP1)
- HOG1 (mitogen-activated protein kinase HOG1)
- FUS3 (mitogen-activated serine/threonine-protein kinase FUS3)
- SSK22 (mitogen-activated protein kinase kinase kinase SSK22)
- YAK1 (serine/threonine protein kinase YAK1)
- PKP1 (protein kinase PKP1)
- CKA2 (casein kinase 2 catalytic subunit CKA2)
- PHO85 (cyclin-dependent serine/threonine-protein kinase PHO85)
- CDC28 (cyclin-dependent serine/threonine-protein kinase CDC28)
- AKL1 (serine/threonine protein kinase AKL1)
- MOB1 (Mob1p)
- MCK1 (serine/threonine/tyrosine protein kinase MCK1)
- KIN1 (serine/threonine protein kinase KIN1)
- CYT1 (ubiquinol--cytochrome-c reductase catalytic subunit CYT1)
- PKH2 (serine/threonine protein kinase PKH2)
- NNK1 (protein kinase NNK1)
- GAL83 (Gal83p)
- SKY1 (serine/threonine protein kinase SKY1)
- SNF1 (AMP-activated serine/threonine-protein kinase catalytic subunit SNF1)
- SWE1 (tyrosine protein kinase SWE1)
- MPS1 (serine/threonine/tyrosine protein kinase MPS1)
- SCH9 (serine/threonine protein kinase SCH9)
